Transcription factor: ZNF264 (zinc finger protein 264)
Species: Homo sapiens
Database: ChEA3 tissue library, lung
Content: genes co-expressed with the factor in samples of this tissue

Co-expressed genes (300):
AGO3, ZNF8, ZNF814, ZBTB37, REV3L, ZNF562, ZNF445, PEAK1, ACBD7, SLC35E3, ZNF506, MPV17L, AAK1, ACOT11, CLN5, ZNF426, CCDC125, INTU, IRAK1BP1, CCDC90B, NOPCHAP1, RPS6KA5, C5AR2, GK5, KCNB1,
SHPRH, ODF2L, SZT2, ZNF621, ARID1B, ABCC9, FRK, LRIG2, SFT2D2, PDE12, CYB5R5, ZNF37BP, FBXO15, ADAMTSL3, ZNF793, RP11-307A17.2, ERVW-1, KIAA1328, ZNF493, FAM228B, TBC1D32, B4GALNT2, ZSCAN30, FAM241A, RP11-226E21.4,
KPNA5, SULT1B1, CFAP69, HELB, ZNF471, SLC4A8, ZNF431, CYP3A5, WTIP, ZNF280D, ADAM32, ZNF788P, SPTLC3, ATP9B, ASPA, IRGQ, PPIP5K2, MIPOL1, ZNF519, FBXL20, CCDC122, C2CD3, DDHD1, ZC3H11D, LARGE1,
RASEF, ZNF844, FSIP2, CATSPER2, STK33, ABCA9, TMEM212, WDPCP, APOL4, MYLK3, ATXN3, ASB3, YIPF4, CASP10, NEGR1, CCDC30, C15orf40, MTRFR, NEDD4, INO80C, PUS7L, ZNF667, SCD5, CSPG4P12, SPATA6L,
FGF13, ALG11, ACSM2A, RPAP2, EYS, NIBAN3, OPHN1, FER, TOR1AIP2, RP11-9J18.1, TBC1D8B, RASGRP3, MCF2L2, LRCH3, PGM5P2, CFAP54, UNC80, PARP15, HEMK1, SERPINA10, HLA-DQA1, LRRC57, PCDHA4, SLC25A16, TMEM182,
CCDC144BP, RP11-536C10.3, AC008565.1, CYSLTR1, ALPK1, BLOC1S6, ORC4, PDE4DIP, TMEM45A, GTF2IP7, SFXN2, NOS1, ACSM2B, MTO1, FTO, C4BPB, NBPF9, MBD5, SLC60A2, USP33, ZNF587, ATP10B, AL023806.1, TTC34, GADL1,
SCAND2P, LCLAT1, RGMA, ABRAXAS1, CRYBB2P1, MAB21L3, GPR82, TIGD1, ZNF670-ZNF695, SCAI, RP11-10O17.1, HERC2P8, ZNF780A, UBN2, MYORG, HERC2P5, HTN1, PDE6A, EPB41L4A, RDH16, MAPKAPK5, ZNF891, SRD5A1, C4orf36, KIR3DX1,
RP11-47I22.4, SCART1, DMD, CACNB4, KLF8, CFLAR, CCDC169, EFCAB3, HACE1, PEX26, CYB5R4, ZNF124, CYP46A1, VPS13B, CCDC144A, ASTN2, SLC35A3, DPY19L2P2, METTL21A, TBCK, GNRHR2, AC073065.3, GYG2P1, FAM221A, CNKSR3,
CA5A, STK3, REL, KIAA2012, PCSK7, SLC38A9, IGHVII-30-43, KCNC4, MGAT4C, CAPS2, LRRTM4, TCAF2, RP11-192H23.4, USP8, DBT, FAM47E, CECR7, BMPR1A, TCTN1, BBS5, HNRNPA1P54, RAD51D, RP11-153M7.3, CTD-2554C21.2, NFX1,
TTC7B, SPINK9, MROH7, HOOK3, RP1-76C18.1, L2HGDH, TAF8, EFHC1, ZNF429, ZNF850, AC008072.1, POTEC, SSBP2, PACRGL, SLC25A30, UNC13C, COL28A1, SHC4, EFCAB6, MDM4, TSSC2, RGPD5, TOGARAM2, ZNF765, SHISA9,
PLEKHA5, STARD8, XKR9, TFDP2, ZKSCAN3, ZNF37A, C2orf81, AGBL1, GSG1, ZNF26, AP002962.1, CHST12, GPALPP1, ZNF480, RP11-1023L17.2, REXO1L1P, LDHAL6CP, VPS53, NXNL2, ANKRD36BP2, RP11-308D16.2, C8orf34, ABCA6, S100PBP, DNAJC16,
DNAJC10, MORC4, TRIM73, RP11-749H20.3, ZFP14, IGFL4, TCF23, GLIPR1L2, EPPIN, ZNF490, GRAMD4P3, DYNAP, FER1L5, FRYL, TEX9, PTGR2, LPP, ZNF383, COX18, PKD1L2, ZNF200, HERC2P9, ACSF3, RP11-646I6.3, HTRA4
